digestive tract development (GO:0048565)
Rattus norvegicus, miEAA, GO Annotations indirect mature

microRNAs (7):
- rno-miR-106b-5p
- rno-miR-145-5p
- rno-miR-193b-3p
- rno-miR-200a-3p
- rno-miR-29b-3p
- rno-miR-93-5p
- rno-miR-9a-5p
